negative regulation of adenylate cyclase-activating glucose-activated G protein-coupled receptor signaling pathway
Candida parapsilosis CDC317, Gene Ontology annotations

Any process that stops, prevents, or reduces the frequency, rate or extent of the adenylate cyclase-activating glucose-activated G protein-coupled receptor signaling pathway.

Identifier: GO:0110034
Synonyms: negative regulation of adenylate cyclase-activating glucose-activated G-protein coupled receptor signaling pathway
Parent terms: is a negative regulation of adenylate cyclase-activating G protein-coupled receptor signaling pathway; is a regulation of adenylate cyclase-activating glucose-activated G protein-coupled receptor signaling pathway; is a negative regulation of glucose mediated signaling pathway
Regulates: negatively regulates adenylate cyclase-activating glucose-activated G protein-coupled receptor signaling pathway
Aspect: biological process
Evidence codes: IEA electronic annotation

Genes annotated directly (2):
- SCH9 (serine/threonine protein kinase): acts upstream of or within, IEA
- PDE1 (3',5'-cyclic-nucleotide phosphodiesterase PDE1): acts upstream of or within, IEA
